Compound: PD232222
Species: Homo sapiens
Database: Probes & Drugs

Targets (5):
- GAA (alpha glucosidase): biochemical pActivity 5.85
- FBXO3 (F-box protein 3): biochemical pActivity 4.75
- SMN1 (survival of motor neuron 1, telomeric): biochemical pActivity 8.49
- HPGD (15-hydroxyprostaglandin dehydrogenase): biochemical pActivity 4.75
- NPSR1 (neuropeptide S receptor 1): biochemical pActivity 6.3
